Organism: Xenopus laevis
Source: Gene Ontology annotations
Aspect: biological process
Further genes annotated only to more specific terms: 413
Evidence codes: IEA electronic annotation; IGI genetic interaction; IMP mutant phenotype; ISS sequence or structural similarity

Genes annotated directly (4):
- fzd7.L (frizzled class receptor 7 L homeolog): acts upstream of or within, IGI with dvl2.L PMID:10906785
- intu.S (inturned planar cell polarity protein S homeolog): acts upstream of or within, IMP PMID:18552847
- sdc4.L (syndecan 4 L homeolog): acts upstream of or within, IMP PMID:16604063
- sdc4.S (syndecan 4 S homeolog): acts upstream of or within, IMP PMID:16604063

Genes annotated directly: acts upstream of or within, IEA (13):
- arfip1.L (ARF interacting protein 1 L homeolog)
- arfip1.S (ARF interacting protein 1 S homeolog)
- arfip2.L (ARF interacting protein 2 L homeolog)
- bbs1.L (Bardet-Biedl syndrome 1 L homeolog)
- cep78.L (centrosomal protein 78kDa L homeolog)
- cpe.L (carboxypeptidase E L homeolog)
- cpe.S (carboxypeptidase E S homeolog)
- cpn1.S (carboxypeptidase N subunit 1 S homeolog)
- cuta.L (cutA divalent cation tolerance homolog L homeolog)
- ift122.L (intraflagellar transport 122 L homeolog)
- pals1.L (protein associated with LIN7 1, MAGUK p55 family member L homeolog)
- sec16a.L (SEC16 homolog A, endoplasmic reticulum export factor L homeolog)
- sec16a.S (SEC16 homolog A, endoplasmic reticulum export factor S homeolog)

Genes annotated directly: acts upstream of or within, ISS (6):
- fzd7.S (frizzled class receptor 7 S homeolog)
- lamtor1.S (late endosomal/lysosomal adaptor, MAPK and MTOR activator 1 S homeolog)
- lamtor2.L (late endosomal/lysosomal adaptor, MAPK and MTOR activator 2 L homeolog)
- lamtor2.S (late endosomal/lysosomal adaptor, MAPK and MTOR activator 2 S homeolog)
- lamtor3.L (late endosomal/lysosomal adaptor, MAPK and MTOR activator 3 L homeolog)
- lamtor3l.L (late endosomal/lysosomal adaptor, MAPK and MTOR activator 3 like L homeolog)

GO term: intracellular protein localization
Any process in which a protein is transported to, or maintained in, a specific location.
Identifier: GO:0008104
Synonyms: cellular protein localisation; cellular protein localization; protein localisation
Parent terms: is a macromolecule localization
Child terms with annotated genes: intracellular protein transport (252); protein transport (324); protein import into peroxisome matrix, docking (3); protein localization to organelle (123); protein localization to cell surface (2); protein localization to phagophore assembly site (4); apical protein localization (1); maintenance of protein location (6); protein insertion into membrane (22); protein localization to membrane (31); protein localization to cell junction (1); protein localization to cell periphery (17)
